RP11-331F4.4
Homo sapiens, miEAA, NPInter precursor

microRNAs (3):
hsa-mir-148a hsa-mir-148b hsa-mir-6807
